# Azithromycin

Organism: Homo sapiens
Source: Harmonizome dataset CTD Gene-Chemical Interactions
Set type: chemical
Association: gene-chemical associations by manual literature curation
Measurement: association by literature curation

A macrolide antibiotic useful for the treatment of bacterial infections. (Chemical Entities of Biological Interest Ontology, CHEBI_2955)

Genes (13):
ARG1, ARSA, CCL2, CTSB, CXCL8, CYP3A4, HEXB, IL1B, IL6, PLA1A, RAC1, SLC22A2, TNF

Link: http://ctdbase.org/detail.go?type=chem&acc=D017963
